Gene set: PC(18:3(9Z,12Z,15Z)/18:4(6Z,9Z,12Z,15Z))
Species: Homo sapiens
Database: Harmonizome dataset HMDB Metabolites of Enzymes
Link: http://www.hmdb.ca/metabolites/HMDB08207
Set type: metabolite
Association: protein-metabolite associations by manual literature curation
Measurement: association by literature curation

Genes (77):
ATP9A PLA2G15 PLB1 ATP11B PLA2G2F LPCAT2 ATP8A2 PITPNA PLA2G4A ATP11A PLA2G1B PLD2 PLSCR2 PLA2G6 ATP8B3 PLCD3 PLD3 PLA2G2D PLA2G2E PLA2G3 CLC PCTP PLA2G12B PLD6 LYPLA2
PLA2G2A PITPNM3 PCYT1A ATP8B4 ATP10A LPCAT1 PNPLA6 PCYT1B LPCAT3 SGMS2 PLA2G5 PLD1 PLA2G4C ATP8B2 PEMT CHKA SGMS1 PITPNM2 PLA2G10 MOGAT2 PLA2G4D APOA5 PLA2G2C PLSCR4 LRAT
PLSCR3 PLSCR1 PLD4 PLTP ATP10B ATP8B1 PEBP1 ATP10D PLA2G4B PEBP4 ATP11C ABCB4 ARFGAP1 SCGB1A1 ATP8A1 PITPNB CHPT1 PLA2G12A LCAT PLSCR5 CEPT1 PLA2G4E PITPNM1 PTDSS1 PLA2G4F
BDH1 LYPLA1
